Organism: Homo sapiens
Source: Harmonizome dataset GO Biological Process Annotations 2015
Set type: biological process

Genes (84):
ANO1, ANO10, ANO2, ANO4, ANO5, ANO6, ANO7, ANO8, ANO9, APOL1, BEST1, BEST2, BEST3, BEST4, BSND, CFTR, CLCA1, CLCA2, CLCA4, CLCC1, CLCN1, CLCN2, CLCN3, CLCN4, CLCN5,
CLCN7, CLCNKA, CLCNKB, CLIC1, CLIC2, CLIC3, CLIC4, CLIC5, CLIC6, FXYD1, FXYD3, GABRA1, GABRA2, GABRA3, GABRA4, GABRA5, GABRA6, GABRB1, GABRB2, GABRB3, GABRD, GABRE, GABRG1, GABRG2, GABRG3,
GABRP, GABRQ, GABRR1, GABRR2, GABRR3, GLRA1, GLRA2, GLRA3, GLRA4, GLRB, NMUR2, PCYOX1, SLC12A1, SLC12A2, SLC12A3, SLC12A4, SLC12A5, SLC12A6, SLC12A7, SLC12A9, SLC1A4, SLC26A1, SLC26A3, SLC26A4, SLC26A6,
SLC26A7, SLC26A8, SLC26A9, SLC4A1, SLC4A2, SLC4A3, TTYH1, TTYH2, TTYH3

Gene set: chloride transmembrane transport
The directed movement of chloride across a membrane. (Gene Ontology, GO_1902476)
Link: http://amigo.geneontology.org/amigo/term/GO:1902476
